# spondyloepimetaphyseal dysplasia, Strudwick type

Organism: Xenopus laevis
Source: Alliance of Genome Resources disease annotations
Evidence codes: IEA electronic annotation

A spondyloepimetaphyseal dysplasia that has material basis in mutations in the COL2A1 gene which results in short stature and multiple skeletal abnormalities (lordosis, scoliosis, flattened vertebrae, pectus carinatum, coxa vara, clubfoot, and abnormal epiphyses or metaphyses).

Associated genes (2):
- col2a1.S (collagen, type II, alpha 1 S homeolog): implicated via orthology, IEA based on COL2A1 (Hsa)
- col2a1.L (collagen, type II, alpha 1 L homeolog): implicated via orthology, IEA based on COL2A1 (Hsa)

Identifier: DOID:0080028
Synonyms: dappled metaphysis syndrome; SED Strudwick; SEMDC; SEMD, Strudwick type; SEMDSTWK; SMED, Strudwick type
Parent terms: is a autosomal dominant disease; is a spondyloepimetaphyseal dysplasia; is a syndrome
